Life stage: Brugia adult
Species: Brugia malayi
Database: WormBase development annotations
Description: The life-stage that begins when a B. malayi individual is fully-developed and has reached maturity. Adult B. malayi (or at least adult females) can live for 10 years in a human host, and can outlive their rodent laboratory hosts; it is usual to state the chronological age of the nematodes in days or months post-infection, and occasionally post-patency (the production of first microfilariae).
Identifier: WBls:0000083
Synonyms: adult Bma
Parent terms: is a nematode adult; part of Brugia postembryonic stage

Genes expressed at this stage (1):
- Bma-dpy-18.2 (Uncharacterized protein): WBPaper00005678
